# ZNF587

Organism: Homo sapiens
Source: miEAA, NPInter mature

microRNAs (29):
hsa-miR-30e-3p, hsa-miR-374b-3p, hsa-miR-30a-3p, hsa-miR-150-3p, hsa-miR-589-3p, hsa-miR-217-5p, hsa-miR-510-5p, hsa-miR-299-3p, hsa-miR-106b-3p, hsa-miR-4263, hsa-miR-3139, hsa-miR-30c-1-3p, hsa-miR-330-3p, hsa-miR-1911-3p, hsa-miR-4276, hsa-miR-494-3p, hsa-miR-30b-3p, hsa-miR-30d-3p, hsa-miR-20a-3p, hsa-miR-556-3p, hsa-miR-4328, hsa-miR-4310, hsa-miR-6884-5p, hsa-miR-1226-3p, hsa-miR-764,
hsa-miR-607, hsa-miR-4274, hsa-miR-186-3p, hsa-miR-4269
